Organism: Xenopus tropicalis
Source: Gene Ontology annotations
Aspect: cellular component
Evidence codes: IBA biological aspect of ancestor; IEA electronic annotation

Genes annotated directly (2):
- amt (aminomethyltransferase): part of, IEA
- gcsh: part of, IEA; IBA

GO term: glycine cleavage complex
A protein complex that catalyzes the reversible oxidation of glycine. In E. coli, it has four components: dihydrolipoamide dehydrogenase, glycine dehydrogenase (decarboxylating), lipoyl-GcvH-protein and aminomethyltransferase, also known as L, P, H, and T.
Identifier: GO:0005960
Synonyms: glycine cleavage system; glycine decarboxylase complex; glycine dehydrogenase (decarboxylating) complex; glycine synthase complex
Parent terms: is a oxidoreductase complex; is a transferase complex
